Relations of Homo sapiens MAL in MSigDB transcription factor motif sets, through Pathway Commons

MAL has its expression controlled by ESRRA; SF1.